Organism: Mus musculus
Source: Enrichr library Allen Brain Atlas
Set type: genes expressed above or below the brain average in a brain structure
Resource: http://www.brain-map.org/

Up-regulated or higher (301):
Git2 Slc22a4 Hk2 Rnf43 Unc13d Psd2 Man2a2 Zfp488 Unk Als2 Mpzl1 Pax3 Cadm3 Zbtb44 Phc2 Fabp2 Lfng Hepacam Acot2 Gpr63 Neurod1 Bdkrb1 Wscd2 Slc4a4 Piwil4
Pycr1 Sphk2 H4c16 Fshr Rab43 Celsr1 Pkp3 Zfp219 Prag1 Zic1 Snrk C1ORF233 Lta Pla2g2e C1ORF21 Marchf4 Nherf1 Spatc1 Zfp82 Pepd Wnt3 Htr1b Tex13a Pxk Isx
Tcof1 Specc1 Slc9a3 Impdh1 Trim3 Snai1 Zfp36l1 Nbr1 Asb2 Gfm2 St8sia2 Them4 Atxn7l1 Triobp Atp2a3 Cnksr3 Hsd11b1 P2ry6 Dao C3ORF58 Arhgap31 Hif3a B3galnt2 MORC2 Nfe2
Ebf1 Asph Odf2 Mtus1 Or51b6 Ltbp2 Galnt13 Trpc3 Frs2 Gdf10 Cdh15 Gng13 KIAA0247 Mpp7 Creg1 Clec16a Zbtb46 Smc1b Kcnk10 Cep72 Fam117a Pon3 Ptprm Ptprb Pitpnm1
Foxp4 Erc1 Dnajc3 Slc35c1 Cercam Lhx1 Foxp3 Mesp2 Slc9a5 Rnf19b Selenom Appl2 Pim1 Slc20a2 Pspc1 Stk17b Nat8b-ps Icmt Sox14 Tor3a En2 CCL3L3 Hbegf Prdm16 Chd7
Pelp1 Ptprr Gipc2 Lhpp Tmem109 Pcgf2 Arhgap33 Ttll5 Mmp24 Tbx10 Pde5a Cep76 Inpp5b Slc1a6 Tmem154 Grm4 Cdc42bpa Syne1 Ms4a13 Ptch1 Strn3 A2m Hipk2 Aff1 Catsper1
Timp4 Il2rb Cherp Serpinb9 Mmp25 Nfatc4 Tmem234 Pcdhga8 KIAA2026 Tex261 Boc Kcnt1 Astn2 Btg1 Dusp5 Smarcd2 AMELY Lgr4 Cd37 Acsbg1 Ppp6r2 LOC100507656 Gabra6 Fam107b Pcsk6
Tmem174 Foxa2 Adgrf2 Sox6 Grin2c Cbln1 Fam107a Opn3 Srgap2 Zfp846 Max Pax6 Mybpc3 Etv4 Mpeg1 Kcnc1 Lrrc18 Dnm3 Lin7a B3gnt5 Sned1 Gja5 Lnx2 Rtel1 Mnat1
Snai2 Ubox5 Chn2 Slc16a11 Naa30 Cbln3 Kitl Exph5 Prpf38b Zfp687 Plxdc1 Patl1 Ankrd53 Fgf7 Lgr6 Rdh11 Fem1c Pcp2 C15ORF27 Tjp2 Zic2 Otog Pcdhgc3 Atn1 Rundc3b
Cxcr1 Ca4 Dgkd Cyth3 Gpr142 Rgl3 Ahr Hopx Dusp10 Dgkk Iglon5 Rbm20 Plag1 Pex10 Itpripl2 Rhod Stap2 St3gal2 Syvn1 Casq2 Zhx3 Prex2 Pomc Rps6ka1 Pou5f1
Kank2 Col18a1 Lrrc32 A4gnt Coro2b Myod1 Arap1 Klk4 Ptpn22 Pla2g2f Ptprz1 Vwa5b1 Hey2 Tnc Gprc5c Card6 Sp7 ZNF717 Grid2 C9ORF131 Foxh1 Nobox Tmem145 Nfia Dpf3
Dap Gpr33 Ski Ntn1 Cep295nl Bhlha9 Paqr6 Reln Ablim1 Vim Stk36 Tmem177 Ubn2 Kcnk1 Lgi4 Cdc42ep4 Arhgap5 Cd300a Metrn Il16 Strc Rasal3 Wiz Arl11 Tmem91
Apex2

Down-regulated or lower (300):
Marcksl1, Spin1, Ica1l, Pafah1b2, Psma6, Stmn1, Necab2, Pld3, Dhx9, Wdr47, Rpl15, Chd5, Cox19, Exosc5, Trerf1, Vps35, Pcdh19, Capn7, FAM127C, Mapk8ip3, Tcea2, Atxn7l3, Ugdh, Rpl6, Sntg1,
Ddx39a, Hsf4, Pcdh11x, Btrc, Col16a1, Gabrg3, Nicn1, HMP19, Mest, Ntpcr, Ylpm1, Ube2n, Ttc3, Ptprn, Rps23, Rps28, Tctn3, Blvra, Mtch1, Tdrd7, Oscp1, Dbnl, Tbc1d14, S100pbp, Akt1,
Gtpbp4, Cops6, Drc3, Vgf, Snapc1, Fam50a, Ttll1, Hdac11, Atp6v1a, Gan, Rhob, Sod1, Cct5, Pfn2, Nxf1, Cmas, Akap11, Rab27b, Rars1, Hap1, Fto, Rpl5, Alg5, Bhlhb9, Vcp,
Lmna, Nrsn1, Cacna1h, Paip2, Cd200, Rgs4, Cox4i1, Enpp5, Rcn2, Erlin1, L1cam, Sgsm1, Csmd3, Snca, Uqcrc1, Hirip3, Rdx, Tppp, Cer1, Nipal3, Sart3, Nap1l2, Grin3a, Zdbf2, Bmpr2,
Prmt1, Rgs17, Fcho1, Rpl23, Pja1, Kif1a, Thap4, Jpt1, Tsc22d1, Copg2, Ppia, Col6a2, Htt, Creg2, Stxbp6, Prkar1b, Slc30a9, Pdlim7, Lta4h, Cacna1b, Robo1, Tsn, H2az1, Slc25a11, Elavl2,
Cpne6, Ccdc124, Begain, Tfcp2, Cspg5, Tceal9, Cstf2, Ankrd10, Prkacb, Rpl10, Fam171b, Ids, Rasgrf2, Rpl27a, Tmx4, Atxn10, Rasa1, Pip4p1, Hdac3, Nol6, Tmem179, Tubb2a, Bin1, Smurf1, Gpc1,
Trim63, Rps6, Eif3d, Zcchc12, Sumo1, Mmachc, Oaz1, Usp11, Vstm2b, Snurf, Uchl1, Etnk1, St8sia3, Dynll1, Fsd1, Psma7, Matk, Pcsk1n, Hsph1, Carmil3, Cox7a2l, Csnk1e, Klhdc8a, Swi5, Ddhd1,
Syngr3, Atp13a2, Ube3a, Tpd52l2, Zfyve16, Nme5, Atp6ap1, Slc25a12, Rpl7a, Shoc2, Map6d1, ZNF483, Rtn3, Sec61a2, Nop56, Rps16, Kidins220, Stx7, Cdh13, Pak3, Cpsf2, Pam, Chst1, Pnoc, Wdr6,
Mycbp2, Sh3glb2, Cacnb3, Crtac1, Rps8, Lrp3, Agpat4, Stard3nl, Erh, Cacna2d1, Hsd17b11, Bex3, Eml2, Atp6v1h, Cdk9, Ap2m1, Stau2, Reep5, Cdkn2c, Usp14, Anapc5, Tro, Ipo4, Arf5, Lrrc7,
Nfrkb, Rps11, Tceal6, Evl, Olfm2, Atp8b2, Stard4, Rnpep, Apc, Anapc2, Ankrd11, Irx3, Fdps, Mospd3, Rpl35a, Pfdn5, Pcyox1, Dpysl2, Fscn1, Scarb2, Rufy2, Fbxo25, Pink1, Slc6a7, Txndc5,
Phf12, Rpl8, Ralyl, Chrm3, Psmd1, Resp18, Abcd1, Zbtb1, Trp53bp1, Dpysl5, Enah, Nsun2, Stip1, Ran, Chrna7, Keap1, Tsen34, Wdr35, Lmod3, Nsfl1c, Hectd2, Galntl6, Srp72, Actr10, Fbxo3,
Scoc, Stx16, Pgrmc1, Trex1, Slc22a17, Amotl1, Rcan2, Jam3, Ube2o, Elp3, Rpl37a, Plekhb2, Rab2a, Rab3c, Nxph1, Flot2, Ly6h, Chrna2, Hk1, Fstl5, Mapk11, Cab39, Oprl1, Gabra3, Sez6l2

Gene set: cerebellar hemisphere
